# r3 alar plate

Organism: Mus musculus
Source: Enrichr library Allen Brain Atlas
Set type: genes expressed above or below the brain average in a brain structure
Resource: http://www.brain-map.org/

Up-regulated or higher (301):
Abca1, Acadsb, Ace, Ackr5, Adam2, Adamts14, Adamts3, Adgrf3, Adgrg4, Agps, Ak8, Akap14, Antxrl, Anxa9, Aqp1, Arhgap9, Arhgef19, Asah2, Asb17, Atad2b, Atg2a, Bcas1, Bpifc, C10ORF76, C15ORF43,
C18ORF8, C2ORF40, C5ar1, C5ORF47, C8b, Ca1, Ca7, Cabp2, Card9, Carns1, Casp14, Cass4, Cast, Ccdc110, Ccdc121, Ccdc126, Ccdc63, Ccdc85a, Ccr3, Cd151, Cdc37, Cdca7, Cdh17, Cdh3, Cdk1,
Cdx4, Cep152, Cep70, Cfap263, Cfl2, Cgrrf1, Chodl, Cldn1, Cldn2, Clec4n, Colec10, Cops9, Coq10a, Cpvl, Crisp2, Crot, Crygn, CST9L, Cxcr5, Cyb5r2, Cyp27a1, Cysltr1, Dach2, DAZ2, Dctd,
Ddx59, Dipk1c, Dis3, Dmp1, Dmrt3, Dqx1, Eaf1, Eef1akmt2, Eif5a2, Elmod2, Emx2, Enpep, Erich1, Esrrg, Esyt1, Etfrf1, Evpl, Ezr, F5, F9, Faf1, Fam234a, Fbln7, Fbxo40, Fbxo5,
Fbxw10, Fbxw8, Fcer1a, Fchsd2, Fermt3, Fes, Fgf16, Fhdc1, Fkbp7, Fmn1, Folr1, Foxd3, Foxd4, Fzd9, Gcsh, Gem, Gen1, Ggh, Gldn, Glra4, Glud1, Gnat3, Gpr119, Guca2a, Hars1,
Hccs, Helq, Hibch, Hmgxb4, Igsf10, Il13ra2, Il1a, Il6, Ing3, Inhbb, Ino80d, Irf1, Itga9, Kank4, Kazald1, Kcnj13, Kcnj14, Kcnq4, Kcnrg, KIAA1614, Sco1, Klk14, Krt18, Krtdap, Ldaf1,
Lgals3, Lmod2, Lpp, Lrrc1, Lrrc26, Lsm3, Mafb, Mep1b, Mgmt, Mipol1, Mrpl46, Mrpl47, Mrpl52, Mrps11, Mrps2, Ms4a5, Mtap, Mthfd1, Mthfd1l, Mto1, Myom2, Naalad2, Ncf1, Ncr1, Ndp,
Ngfr, Nhlrc1, Nhs, Nif3l1, Ninj1, Nipbl, Npb, Nrm, Nudt7, Nup42, Oca2, Ooep, Or13g1, Or51b6, Orc1, Osgin1, Osm, Ostf1, P2rx6, P2ry2, Pals1, Pard3b, Parp2, Parva, Pbxip1,
Pemt, Pfn3, Phox2b, Pkn3, Plcd4, Plpp5, Polg2, Pou2f3, Ppig, Prr5l, Pthlh, Ptpmt1, Pygm, Qrsl1, Rad1, Rbak, Rel, Renbp, Rhbdd3, Rilp, Rinl, Rnaseh1, Rpgrip1l, Rtel1, S1pr2,
Sarm1, Saxo6, Scaper, Sdr9c7, Sec13, Senp5, Sftpc, Spp1, Sgpp2, Shisal2b, Shroom4, Sla2, Slc12a7, Slc22a14, Slc24a5, Slc25a31, Nat2, Slc4a5, Smad6, Smc1b, Sostdc1, Spata21, Spdya, Sprr3, Ssbp1,
Sspo, Steap1, Stk17b, Stk24, Stk32a, Surf2, Svep1, Synrg, Tab3, Taf4b, Tal2, TAS2R1, Tbc1d2b, Tcn2, Tff3, Tfpi2, Tlx1, Tmem126b, Tmem207, Tmem232, Tmem86b, Tnfaip3, TP53BP2, TPD52L3, Trex2,
Trpv4, Tsen15, Tsen54, Tsfm, Ttk, Ttr, Ube2d2a, Ube2l6, Unc13d, Unc5cl, Vipr2, Vsx1, Vwa5b1, Wdr55, Wdr59, Wdr86, Wdsub1, Zcchc4, Zdhhc1, Zdhhc3, Zmat1, Zmym1, ZNF175, ZNF449, ZNF454,
ZNF566

Down-regulated or lower (300):
Timp2 Prrc2b Dlk2 Gria1 Calb1 Scn2a Sp4 Fubp3 Tet2 Ppp1r1a Ntrk2 Jam2 Sfpq Unk Zfp523 Mpzl1 C9ORF142 Sim2 Ark2c Lrrtm1 Shc3 Pdxk Ntsr1 Ppp1r16a Avpr1a
Tpo Ppp1r14c Parp8 Rnpep Senp7 Camk2b Ahctf1 Fat3 Syt1 Dicer1 Mbd6 Col25a1 Grik2 Celf4 Donson Ica1l Kcnn3 Il1rapl1 Stmn1 Cacnb3 Arvcf Ptgs2 Rhbdl1 Kri1 Gnai2
Bdnf Chd3 Sestd1 Mtpn Nt5dc3 Celf2 Eif5a Cdh11 Gpm6a Nfrkb Actr2 Fam120c Astn1 Cdk5r1 Rbm5 Serpinb11 Sub1 Bmf Nherf1 Ptpn5 Tafa5 Slc2a13 Cnpy4 Pja2 Ankra2
Txn2 Dpp10 Mcfd2 Sez6l Zfp57 C6ORF62 Il10rb Map6d1 Gpr17 Hdgfl2 Kdm2a Krabd3 Osbpl3 C1ORF95 Tfap2d Bex4 Pam Npy1r Psd Ube2k Zmym5 Nptx2 Ralyl Scn3b Tef
Atp8a1 Synpr Wasf1 Grik5 Smpd3 Pcdhga11 Dnajb5 Nck2 Rer1 Cdh10 Sirpa Srsf3 Pcdhga12 Osgep Erp29 Lrfn5 Stx1a Sprn Slc24a3 Ly6h Asnsd1 Arid1b Gpr146 Retreg2 Marveld1
LOC728392 Ppic Rnf215 Usp11 Cbx7 Morf4l2 Rgma Zmym3 Slc8a1 Usp29 Matk Usp22 Uggt2 Itm2c Vamp2 Myef2 Ap2a2 Psme1 Jph4 Gng2 Grm7 Mta1 Aatf Pcdha11 Dbr1
Unc5d Dbn1 Slc6a1 Sox12 Agap2 Rpl17 Atg9b Lypd6 Phyh Camk2a Trpm6 Cxadr Poglut2 Ca11 Dyrk1b Bhlhb9 Npy Nlgn3 METTL2A Pim1 Slc6a7 Tusc3 Hpcal4 Cacna1e Hspa2
C1qtnf6 Fbxl19 Lingo2 Cxcl14 Agl Bcl11a Rnf114 Ric8a Sergef Ube2z Csmd3 Herc1 Tspoap1 Nos3 Ramp2 Vgf Gap43 Lrrc15 Rgs8 Hpca Prkg2 Ccnd1 Dgcr8 Garnl3 Htatip2
Rnase9 Casd1 Kcnj2 Clip2 Pabpn1 St8sia3 Pcdh19 Scn2b Ssbp4 Syn2 Mmp16 Map2k1 Mapt Ncoa5 Pamr1 Khsrp Safb Tslp Sar1a Nbea Ldha Ttyh3 St6galnac5 Cacna2d1 Atxn1
Hspa1l HMP19 Adh4 Sbf2 Zfp445 Mboat7 Nxph2 Lrrc7 Celsr3 Fam76a Srek1 Snca Lca5 Mansc1 Sgsm2 Slco2a1 Fam117b Ap3m2 S100pbp Slc35a1 Nlgn2 Wdr6 Erc2 Arid3b Rbbp9
Ptpro Mdm4 Vps33a Ncald Igsf8 Syt10 Kalrn Shisa9 Fcgr2b Nell2 Hdgfl3 Cdh8 Rasal1 ZNF3 Kat8 Ltk Kif24 Tmem109 Tmem183a C4ORF29 Shisa7 Tsnax Pgrmc1 Grip1 Foxj2
Gprin1 Zfr2 Smarca1 Cpne7 Slc36a2 Cdk9 Rarg Dcaf7 Rab21 Tub Sdc3 Cpsf7 Prkce Pde7b Rpl30 Med1 Slc1a5 KIAA1024L Kcnt2 Ptprs Lratd1 Pcdh18 Cpe Maged1 Wipf2
